butyl 1,3-benzoxazol-2-ylsulfanylformate
Homo sapiens, DSigDB

Evidence: PubChem bioassay activity

Targets (8):
- ASAP1 (ArfGAP with SH3 domain, ankyrin repeat and PH domain 1)
- CYP2C19 (cytochrome P450 family 2 subfamily C member 19)
- CYP2C9 (cytochrome P450 family 2 subfamily C member 9)
- EHMT2 (euchromatic histone lysine methyltransferase 2): Potency 25.1189 uM
- F2 (coagulation factor II, thrombin): IC50 3.10712 uM
- GFER (growth factor, augmenter of liver regeneration)
- PHOSPHO1 (phosphoethanolamine/phosphocholine phosphatase 1)
- PTGER2 (prostaglandin E receptor 2)
